# Choking episodes

Organism: Homo sapiens
Source: DisGeNET, all sources
Class: Pathologic Function

Score 0.1 to 0.3 (12):
CACNA1A, CHAT, COL13A1, KCNC1, MYO9A, SLC18A3, SLC25A1, SNAP25, VAMP1, SLC5A7, SYT2, AGRN

UMLS: C4280747
